Organism: Homo sapiens
Source: UniBind robust binding sites (part 1 of 4)
Method: ChIP-seq peaks with a well-placed motif match, within 1000 bases of a transcription start site; from most of the collection's experiments

Genes with a site, most supported first (10443):
ENSG00000227589 CEP104 DFFB SLC25A34 ENSG00000237938 RNF186 RNF186-AS1 ENSG00000289402 C1QA ENSG00000289692 UROD HECTD3 GFI1 UBL4B ANXA9 RABGAP1L ENSG00000251520 ENSG00000288925 LRRN2 ZBTB18 LOC124902532 SLF2 AL138762.1 POLL DPCD
TACC2 PIDD1 MUC5AC ENSG00000255390 AMPD3 TRPT1 NUDT22 CCDC88B MIR6860 TCIRG1 ENSG00000248903 AC005865.2 ENSG00000291189 ENSG00000270926 NR4A1AS KRT80 ENSG00000215483 ENSG00000229473 UPF3A C15orf62 RN7SL417P ENSG00000259570 ISG20 SSTR5 SSTR5-AS1
BAIAP3 RAB26 ENSG00000263126 BCAR1 ENSG00000260443 LOC101927793 TRPV3 P2RX5 P2RX5-TAX1BP3 SPECC1 SPECC1-DT AC010761.4 TCAP GSDMA KRTAP4-5 KRTAP4-4 KRTAP4-3 KRTAP4-2 KRTAP4-1 C1QTNF1 AC145207.7 AC129510.1 EPOR ZNF491 AC008543.5
PKN1 MRPL34 RINL NUMBL DMPK AC144450.1 ENSG00000288786 NCOA1 Y_RNA FHL2 MED15P5 LINC02631 AC092620.2 SCN7A RPL17P1 LAMA5 PTK6 PDXK KRTAP10-11 ITGB2 PPM1F ENSG00000224086 ADORA2A AL008718.2 U62317.2
ENSG00000251322 IQSEC1 RPL7P16 PDCD10 SERPINI1 MCCC1 B3GNT5 LINC02028 FGFRL1 SPON2 EXOC3 ENSG00000221990 LINC02236 NDST1 SMIM23 LINC01484 ENSG00000228624 CNKSR3 LOC101928868 ENSG00000288520 PDGFA-DT TMEM184A ZMIZ2 ENSG00000188707 SLC45A4
MIR6847 FBP1 ENSG00000234323 ENSG00000234692 SARDH LINC02846 LONRF3 LINC01342 TNFRSF18 SCNN1D CALML6 MEGF6 WRAP73 TP73 LRRC47 KCNAB2 ICMT ICMT-DT ACOT7 ESPN KLHL21 PIK3CD-AS2 CTNNBIP1 PGAM1P11 MAD2L2
FBLIM1 SPEN HSPB7 BX284668.6 ENSG00000290122 PADI2 PADI6 KLHDC7A ECE1 USP48 HNRNPR E2F2 MDS2 STPG1 NIPAL3 CLIC4 ENSG00000285823 MTFR1L AL020996.1 SH3BGRL3 CRYBG2 SFN NR0B2 SYTL1 CHMP1AP1
XKR8 AC092265.1 AL136115.3 TMEM39B AL445248.1 DCDC2B MTMR9LP TRIM62 ZMYM4 TRAPPC3 DNALI1 ENSG00000237749 AIRIM YRDC C1orf122 MTF1 SF3A3 MIR3659 BMP8A LINC02811 TRIT1 ENSG00000204060 RNA5SP45 EDN2 FOXJ3
CCDC30 ENSG00000288955 ARTN TESK2 ENSG00000288208 AKR1A1 KNCN EFCAB14 RNF11 TTC39A TTC39A-AS1 ACOT11 HOOK1 CACHD1 MIGA1 RNA5SP21 NEXN SPATA1 GNG5 SSX2IP LMO4 LRRC8B AL596214.1 LRRC8D ENSG00000272931
EVI5 BCAR3 MIR760 AL049796.1 SLC44A3-AS1 CNN3 ENSG00000235501 CDC14A PRMT6 PRPF38B ENSG00000290126 CLCC1 TAF13 CYB561D1 DENND2D INKA2 KCND3-IT1 DCLRE1B AP4B1 ENSG00000274468 RNVU1-21 MIR5087 VPS45 ENSG00000285184 RN7SL473P
CGN TUFT1 AL365436.2 TDRKH TDRKH-AS1 ENSG00000238279 S100A2 SLC39A1 JTB JTB-DT MIR190B ATP8B2 UBE2Q1 KCNN3 ENSG00000273088 RUSC1 RUSC1-AS1 RXFP4 RAB25 TMEM79 SMG5 ENSG00000289593 NTRK1 F11R TSTD1
ENSG00000270149 PPOX ENSG00000290115 NUF2 RGS5 LOC127814295 MGST3 SLC19A2 Z99572.1 RGS16 RGS8 LAMC1 IVNS1ABP RGS2 RO60 UCHL5 B3GALT2 CRB1 DENND1B IGFN1 PHLDA3 CSRP1 KLHL12 TMEM183A PLEKHA6
AVPR1B IL19 YOD1 G0S2 SLC30A1 NEK2 NEK2-DT NENF LOC105372906 ENSG00000237980 RPS6KC1 EPRS1 RAB3GAP2 DUSP10 MIA3 TLR5 LOC124904522 WDR26 ENAH ENSG00000289602 MIXL1 ENSG00000278180 ENSG00000227711 ZNF678 SNAP47
MIR5008 MRPL55 RNF187 ENSG00000279306 RN7SKP276 PCNX2 ENSG00000251508 LINC01348 TBCE LOC124904559 GNG4 LYST ERO1B ENSG00000277099 ENSG00000289055 HNRNPU BX323046.1 ENSG00000235021 ENSG00000227953 ADARB2 CALML3 ENSG00000242147 PHYH RSU1 LOC105376435
STAM STAM-DT ENKUR ACBD5 ZNF438 AL359546.1 LOC124906892 DEPP1 ZNF488 ARHGAP22 LINC02622 VSIR SPOCK2 DDIT4 ANXA7 ADK AC010997.3 ZMIZ1-AS1 AL133481.3 ADIRF MINPP1 ENSG00000286445 CPEB3 MARCHF5 CYP26A1
AL358613.2 ENTPD1-AS1 AL136181.1 MMS19 COX15 CUTC ENSG00000285932 LZTS2 KAZALD1 KAZALD1-DT NFKB2 C10orf95 C10orf95-AS1 TRIM8 ENSG00000272933 CALHM2 ENSG00000234699 AL121929.1 NHLRC2 DCLRE1A SHTN1 AC023283.1 CUZD1 C10orf88 PSTK
FAM53B-AS1 ENSG00000235010 B4GALNT4 SIGIRR ANO9 DEAF1 EPS8L2 TALDO1 SLC25A22 TSPAN4 LINC02688 TOLLIP KRTAP5-2 KRTAP5-3 KRTAP5-4 KRTAP5-5 CD81 MRGPRE DENND2B TMEM41B EIF4G2 LOC101928053 MIR8070 AC124276.1 KCNJ11
SAAL1 ENSG00000171714 HIPK3 EHF API5 CD82 CRY2 MAPK8IP1 PHF21A DGKZ NR1H3 ACP2 MADD-AS1 SLC39A13 YPEL4 ZFP91 ENSG00000255073 ZP1 LOC105369329 LRRC10B MIR4488 RPLP0P2 FADS3 BEST1 ASRGL1
AP003306.2 AHNAK ENSG00000289562 B3GAT3 GANAB BSCL2 STX5 SLC3A2 RN7SL596P SPINDOC MARK2 PPP1R14B PPP1R14B-AS1 GPR137 TRMT112 PPP2R5B GPHA2 VPS51 TM7SF2 AP003068.1 ZNHIT2 AP003068.3 CAPN1 CAPN1-AS1 SLC25A45
OVOL1 CFL1 CCDC85B FOSL1 RIN1 B4GAT1 B4GAT1-DT SLC29A2 CCS CCDC87 SPTBN2 POLD4 AP003419.2 RAD9A GSTP1 ENSG00000231793 ALDH3B1 MIR6753 DNAJB6P5 FADD ENSG00000279459 SHANK2 KRTAP5-7 KRTAP5-8 KRTAP5-9
KRTAP5-10 AP000867.5 KRTAP5-14P KRTAP5-11 INPPL1 ARAP1 ATG16L2 P2RY6 ARHGEF17 PLEKHB1 LIPT2 LIPT2-AS1 SPCS2 XRRA1 GDPD5 MAP6 UVRAG ENSG00000255507 TSKU TSKU-AS1 CCDC89 PICALM CEP295 BIRC3 TMEM123
ZC3H12C FDX1 DIXDC1 HTR3A PCSK7 RNF214 FXYD6-AS1 TMEM25 TTC36-AS1 CENATAC ENSG00000255121 RPS25 TRAPPC4 ENSG00000283704 ENSG00000289553 TLCD5 GRIK4 SC5D ENSG00000289391 GRAMD1B ESAM-AS1 CHEK1 ENSG00000288907 AP000842.1 RPUSD4
SIRAL1 TIRAP KCNJ5-AS1 AP000911.1 VPS26B NCAPD3 WNT5B FBXL14 TIGAR LOC390282 TAPBPL CD27-AS1 VAMP1 IFFO1 CDCA3 USP5 PTPN6 MIR200CHG MIR141 MIR200C CLSTN3 LINC00612 A2M-AS1 GABARAPL1 GPRC5A
C2CD5 PPFIBP1 KLHL42 MANSC4 AC009511.2 AMN1 AMN1-AS1 FGD4 YARS2 AC087588.3 KIF21A LRRK2 LINC01779 YAF2 PPHLN1 SCAF11 ENSG00000289046 SLC38A1 ASB8 DHH TUBA1B ENSG00000258017 TUBA1A AQP5-AS1 CERS5
LIMA1 SLC4A8 AC068987.2 AC121757.1 TNS2-AS1 MAP3K12 TARBP2 AC023509.3 ATP5MC2 CBX5 COPZ1 BLOC1S1 ENSG00000258311 DNAJC14 TMEM198B ERBB3 IL23A MIP HSD17B6 PRIM1 INHBE ARHGAP9 MARS1 PIP4K2C AGAP2-AS1
CDK4 MARCHF9 TSFM AVIL LOC101927608 TAFA2 DYRK2 MDM2 NAP1L1 E2F7 PPP1R12A TMTC2 AC091214.1 PLXNC1 MIR5700 ANKS1B SLC17A8 GAS2L3 C12orf42 AC084364.3 HCFC2 GLT8D2 FICD LINC01498 CORO1C
SVOP ENSG00000279630 FAM222A GPN3 FAM216A KSR2 SUDS3 LOC124903031 MIR1178 MLEC P2RX7 ANAPC5 AC084018.1 HIP1R ABCB9 OGFOD2 ENSG00000256028 CDK2AP1 TMED2 ENSG00000247373 DDX55 ATP6V0A2 LOC105370047 ENSG00000280354 RIMBP2
ENSG00000279283 AC138466.3 ZNF84 ZNF84-DT IL17D AL161772.1 SACS MTMR6 LINC00365 HMGB1 AL353648.1 ANKRD26P4 ALG5 PROSER1 NHLRC3 CHCHD2P11 AKAP11 CAB39L SETDB2 ENSG00000176124 DLEU2 ENSG00000275559 ENSG00000276089 LMO7 GPR180
ABCC4 CLYBL GGACT ARGLU1 ENSG00000272274 LIG4 ENSG00000279965 NAXD MCF2L ENSG00000235280 ENSG00000289354 F7 AL442125.1 GRK1 RN7SL650P CHD8 JPH4 FITM1 NFATC4 DTD2 ENSG00000203546 EGLN3 PPP2R3C PRORP ENSG00000258790
NFKBIA KLHL28 TOGARAM1 FKBP3 ENSG00000214900 CDKL1 AL359397.1 GCH1 MAPK1IP1L DHRS7 CDC50B HIF1A ENSG00000258777 PLEKHG3 SPTB DCAF5 AL391262.1 SLC39A9 ERH PLEKHD1 AL157996.2 ADAM21 SYNJ2BP SYNJ2BP-COX16 TTC9
TTC9-DT ENSG00000259115 PSEN1 YLPM1 AF111167.1 ENSG00000289340 GPATCH2L AC016526.4 IRF2BPL AC007686.3 TMEM63C SPTLC2 GALC SPATA7 TTC8 CALM1 GPR68 PPP4R3A SNHG10 BDKRB2 ENSG00000258691 AL137786.3 AL160313.1 ENSG00000258404 TNFAIP2
LINC02691 C14orf180 MIR4710 BRF1 FMN1 SLC12A6 RASGRP1 CCDC9B ENSG00000251161 DLL4 EXD1 CHP1 PLA2G4B LOC105370792 PLA2G4D MAP1A ENSG00000262560 SERINC4 SPG11 SHF AC051619.7 ENSG00000260870 AC025271.4 POLR2M ADAM10
ENSG00000286897 RORA AC009560.1 FBXL22 MAP2K1 AAGAB IQCH PIAS1 CLN6 ITGA11 ENSG00000245750 UACA LOXL1 LOXL1-AS1 CCDC33 AC090826.2 CLK3 ENSG00000261606 COX5A PRMT2IP MAN2C1 ENSG00000260274 ENSG00000259555 PDE8A ABHD2
AC013565.3 POLG POLG-DT ENSG00000279708 AP3S2 UNC45A HDDC3 ENSG00000258665 FAM174B ENSG00000258754 ENSG00000259341 RN7SL209P MRPL28 JMJD8 FBXL16 ENSG00000279255 Z97653.1 CCDC78 CIAO3 IGFALS TBC1D24 ENSG00000289281 CLDN9 ZNF200 ZNF263
NAA60 ENSG00000263212 TRIDDENT SRL TFAP4 NUDT16L1 DNAAF8 ANKS3 ABAT AC027277.2 RSL1D1 ENSG00000263307 AC007601.2 ERCC4 VPS35L REXO5 ERI2 LINC01567 IL21R ATP2A1 ATP2A1-AS1 MVP ENSG00000238045 TBC1D10B ZNF668
VKORC1 ENSG00000255439 ARMC5 MYLK3 GPT2 ADCY7 GNAO1-DT ADGRG1 LOC388282 CIAO2B CES2 CES4A ENSG00000289415 TRADD FBXL8 AC009061.1 RIPOR1 CENPT NFATC3 AARS1 DDX19B ST3GAL2 IL34 VAC14 ENSG00000279123
IST1 ZFHX3 GLG1 AC099508.1 MAF GAN ENSG00000289067 CMIP SLC38A8 WFDC1 ZDHHC7 GSE1 GINS2 FBXO31 MAP1LC3B ENSG00000260420 AC134312.6 IL17C CBFA2T3 TUBB3 DEF8 URAHP MYO1C DPH1 ENSG00000272911
MYBBP1A TM4SF5 CHRNE WSCD1 DLG4 TMEM95 SHBG SAT2 TP53 DNAH2 ENSG00000288748 ENSG00000288929 CHD3 MYH10 PIRT ENSG00000284876 HS3ST3B1 ENSG00000251537 AC005324.5 PLD6 FLCN ENSG00000264187 MIR33B FLII SHMT1
B9D1 AC124066.1 AKAP10 TMEM97 SLC46A1 TLCD1 AC010761.6 TP53I13 ENSG00000290082 CORO6 AC104564.2 ENSG00000263370 TBC1D29P MIR4724 TMEM132E TMEM132E-DT ENSG00000264174 RPL19 GRB7 ORMDL3 LRRC3C AC090844.2 PSMD3 THRA RAPGEFL1
RARA-AS1 ENSG00000278918 KRTAP1-5 KRTAP1-3 KRTAP1-1 KRTAP2-5P KRTAP4-7 KRTAP4-16 KRTAP4-11 KRTAP4-12 KRTAP4-6 KRTAP9-1 ENSG00000248807 KRTAP9-2 KRTAP9-3 KRTAP9-8 KRTAP9-4 KRTAP9-9 KRTAP9-7 KRTAP16-1 KRT15 ENSG00000278954 P3H4 STAT5A NAGLU
ENSG00000266929 TUBG2 PSME3 LOC124904152 ASB16 UBTF ENSG00000288877 RUNDC3A ENSG00000267750 GRN CCDC43 ENSG00000279879 ENSG00000233483 ENSG00000262879 OSBPL7 PRR15L NFE2L1 SPOP SAMD14 TOB1 TOB1-AS1 SPAG9 DGKE SCPEP1 CUEDC1
AC015813.1 RNF43 CLTC AC091271.1 USP32 ENSG00000264630 FAM20A KCNJ2 KCNJ2-AS1 ENSG00000227036 ENSG00000265469 GPRC5C AC064805.1 ENSG00000264659 NAT9 SLC38A12 HID1 ARMC7 SLC25A19 SMIM5 AC087289.5 LOC105371899 ENSG00000280122 SEC14L1 ENSG00000279886
CYTH1 TIMP2 C1QTNF1-AS1 AC021534.1 TBC1D16 AC127496.5 MIR657 MIR3065 MIR338 AC027601.4 SLC38A10 FAAP100 NPLOC4 MCRIP1 ASPSCR1 LRRC45 CENPX AC132938.1 QTGAL TYMS ENSG00000176912 AP001178.1 ENSG00000177337 ENSG00000266149 GNAL
LOC100533852 AP005264.1 ROCK1 RIOK3 ZNF396 ENSG00000267583 ATP5F1A LIPG CXXC1 CCBE1 RELCH PIGN PHLPP1 LOC100418959 CYB5A ENSG00000266256 MBP SLC66A2 TXNL4A SPMAP2 BSG ENSG00000267751 FSTL3 PTBP1 KISS1R
CIRBP GAMT REXO1 ADAT3 SCAMP4 DOT1L-AS1 LINGO3 TJP3 AC016586.1 UBXN6 TIPE1 MIR7-3HG NRTN CLPP AC011491.3 SLC25A23 ENSG00000267952 PNPLA6 CAMSAP3 STXBP2 AC008763.1 TIMM44 AC010336.8 ZNF121 ANGPTL6
ATG4D SLC44A2 KANK2 CCDC159 ZNF20 ZNF443 ENSG00000268870 DNASE2 AC020934.2 ZSWIM4 NDUFB7 ENSG00000268564 BRD4 AKAP8 AC005785.1 HSH2D TMEM38A NR2F6 ENSG00000269095 MAP1S RPL18A CCDC124 ENSG00000273654 PDE4C CIST1
SSBP4 CRTC1 ENSG00000213999 ENSG00000259242 GMIP ATP13A1 ZNF101 ZNF737 LINC00664 POP4 NUDT19 ENSG00000267475 CEP89 FAAP24 ENSG00000289378 AC008738.1 ENSG00000270849 LSR AC002511.1 FFAR2 TYMSP2 KIRREL2 WDR62 THAP8 CAPNS1
ZFP82 ZNF566 ZNF566-AS1 ZNF382 ZNF570 ZNF569 ENSG00000268510 PRX SERTAD1 AC010271.2 HNRNPUL1 AC011462.4 B3GNT8 RABAC1 DEDD2 PAFAH1B3 PRR19 ENSG00000213904 ZNF576 IRGQ SRRM5 LYPD5 NKPD1 ENSG00000267395 IRF2BP1
IGFL4 HIF3A PNMA8B CALM3 PPP5D1P DACT3 DACT3-AS1 TMEM143 SULT2B1 SPHK2 FUT2 MAMSTR RASIP1 FGF21 BCL2L12 IRF3 ADM5 AC011495.3 CPT1C IL4I1 ATF5 NUP62 ENSG00000289950 ZNF331 PPP6R1
AC020922.4 ISOC2 ZNF580 RPS5 ZNF324B ENSG00000228799 RSAD2 CMPK2 ADAM17 ENSG00000271855 ODC1 ENSG00000257135 PDIA6 SLC66A3 LPIN1 SMC6 SDC1 TP53I3 DNMT3A CIMIP2C CCDC121 GPN1 MRPL33 AC074011.1 TRMT61B
RASGRP3 PPM1B ENSG00000273106 ENSG00000285542 FOXN2 LOC105374593 SPTBN1 RTN4 EHBP1 UGP2 ENSG00000289943 AC012368.1 LINC02245 SLC1A4 PCYOX1 TIMCC AC022201.2 TEX261 LOC105374796 NAGK AC007881.3 PRADC1 CCT7 ALMS1 ENSG00000285068
ENSG00000234521 AC005041.4 WDR54 ENSG00000159239 C2orf81 DOK1 CTNNA2 SUCLG1 ENSG00000289076 GGCX VAMP8 SFTPB EIF2AK3 ZNF892 ENSG00000289370 ASTL ANKRD39 SEMA4C TSGA10 AC079447.1 C2orf15 LONRF2 PDCL3 SLC67A2 TMEM182
LINC01159 EDAR ENSG00000236255 ENSG00000286481 MYO7B SFT2D3 UGGT1 ENSG00000289982 LINC01856 VMA22 IMP4 GPR148 ENSG00000230992 GPR39 ZRANB3 R3HDM1 DARS1 DARS1-AS1 PKP4-AS1 PHOSPHO2 CFAP210 ENSG00000213160 GAD1 AC007405.2 LOC105373742
ITGA6 CIRSR SCRN3 CHRNA1 IFT70B AKAP19 AC006460.2 GTF3C3 MOB4 HSPD1 AC008269.1 AC007879.2 CRYGEP RUFY4 RNF25 STK36 WNT10A ABCB6 TUBA4A TUBA4B CHPF TMEM198 INHA OBSL1 SCYGR1
SCYGR3 SCYGR5 SCYGR6 DNER ENSG00000230385 GIGYF2 LOC101927896 AC112721.2 SCLY ENSG00000220256 AGXT MAB21L4 FAM110A SNPH NSFL1C NOP56 MIR1292 UBOX5-AS1 DDRGK1 DNAAF9 CDC25B PLCB4 AL354824.1 BTBD3-AS1 ESF1
NDUFAF5 SEL1L2 MACROD2 DSTN SNX5 MGME1 ZNF133 GZF1 CST3 ENTPD6 ABHD12 GINS1 ZNF337 ID1 ENSG00000289875 BCL2L1 ABALON NOL4L C20orf203 COMMD7 ENSG00000285382 AHCY PIGU AL035420.1 AL035420.3
BLCAP LPIN3 ELMO2 ZMYND8 ENSG00000289848 AL354813.1 AL035106.1 KCNB1 AL161937.1 LINC01275 CEBPB-AS1 LINC01270 PTPN1 ADNP ADNP-AS1 DPM1 MOCS3 ENSG00000218018 ZBP1 MIR646 CDH4-AS2 STMN3 ARFRP1 ZGPAT ENSG00000273154
DNAJC5 TCEA2 OPRL1 CHODL MIS18A SYNJ1 PAXBP1-AS1 DONSON ENSG00000237945 RCAN1 ENSG00000288711 ENSG00000159216 MORC3 AP000692.2 RNA5SP491 HLCS TTC3 VPS26C AP001412.1 ENSG00000205622 FAM3B C2CD2 UMODL1 UMODL1-AS1 RSPH1
RSPH1-DT AP001046.1 LINC01679 HSF2BP RRP1B RRP1 AATBC AGPAT3 TRPM2 ENSG00000274225 KRTAP10-1 KRTAP10-2 KRTAP10-6 KRTAP10-8 KRTAP12-4 KRTAP12-1 TSPEAR AJ011931.2 C21orf58 TUBA8 ENSG00000287146 TXNRD2 ENSG00000289946 COMT MED15
CRKL SLC7A4 ENSG00000291240 IGLV11-55 IGLV1-47 ENSG00000278667 ENSG00000291299 GGT5 ENSG00000227838 PITPNB TTC28-AS1 ENSG00000277460 PES1 TCN2 INPP5J PATZ1 PISD ENSG00000230866 SLC5A1 RFPL2 FBXO7 Z82244.2 MYH9 LOC100500719 CSF2RB
PICK1 MAFF ENSG00000286144 ENSG00000228620 DMC1 NPTXR CBX6 TMA7B ENSG00000272834 ENSG00000235513 TEF ACO2 TOB2 ENSG00000289841 SREBF2 CENPM CYB5R3 PARVG Z85994.1 KIAA0930 ENSG00000231711 TBC1D22A-AS1 PIM3 MOV10L1 TRABD
CR559946.2 OGG1 IL17RE ATP2B2 RAF1 CAPN7 COL6A4P1 SLC25A38 AC104850.2 KIF9 KLHL18 PTPN23 PTPN23-DT CDC25A ENSG00000228350 DALRD3 NDUFAF3 RBM6 GNAI2 ABHD14B ACY1 STAB1 ERC2-IT1 PDZRN3-AS1 CADM2
PROS1 ARL13B ARL6 TFG ENSG00000232830 RPL24 ENSG00000244119 ABHD10 TAGLN3 GTPBP8 AC074044.1 IGSF11 FAM162A PDIA5 OSBPL11 ALDH1L1 GATA2 ACAD9 ACAD9-DT TMCC1 LINC02014 SRPRB AC080128.2 ENSG00000214289 ANAPC13
CEP63 ENSG00000288700 PCCB ARMC8 LRRC78P GMPS CCNL1 GFM1 GOLIM4 AC069243.1 PLD1 ZMAT3 CCDC39-AS1 CCDC39 MAP6D1 ABCC5-AS1 ALG3 EEF1AKMT4 EEF1AKMT4-ECE2 MAP3K13 DGKG TBCCD1 LINC02043 CLDN1 LOC102724877
ENSG00000225742 ACAP2 UBXN7 UBXN7-AS1 NRROS ENSG00000288990 FYTTD1 RUBCN RNF212-DT ZFYVE28 CFAP99 SH3BP2 DOK7 LYAR ZBTB49 MRFAP1L1 ABLIM2 RNA5SP152 ACOX3 PROM1 CCDC149 PI4K2B SMIM14 SMIM14-DT OCIAD2
PAICS PPAT ADGRL3 UBA6 UBA6-DT RUFY3 GRSF1 BTC SDAD1 RASGEF1B HNRNPD ENSG00000272677 HNRNPDL SCD5 HPSE ARHGAP24 PPM1K PPM1K-DT HERC5 MTTP TRMT10A PPP3CA PPP3CA-DT UBE2D3 ENSG00000246560
TIFA PDE5A AC133530.1 PLK4 ELF2 INPP4B USP38 USP38-DT ANAPC10 ABCE1 ENSG00000285713 LRBA C4orf46 GALNT7-DT ING2 CENPU ACSL1 ANKRD37 CCDC110 ENSG00000249679 SORBS2 AC107050.1 LRRC14B ENSG00000250645 LOC124901165
ENSG00000186493 DNAH5 ISL1 ISL1-DT ARL15 ENSG00000288957 CCNB1 AC010273.2 HEXB HMGCR AC008897.2 CERT1 ARSB JMY HOMER1 FAM151B FAM151B-DT RASA1 AC123595.1 AC123595.2 GPR150 RFESD RHOBTB3 AC008840.1 CAST
LNPEP AC009126.1 FAM174A FAM174A-DT TRIM36 SEMA6A GRAMD2B MARCHF3 HINT1 ENSG00000197536 ENSG00000283782 LINC02863 RAD50 SOWAHA AFF4 AFF4-DT XTBD1 AC005355.1 DDX46 LINC02900 ETF1 ENSG00000289155 SNORA74D DNAJC18 PURA
LOC124900193 PCDH12 SPRY4 LINC01844 HMHB1 PPP2R2B DPYSL3 ARHGEF37 ARSI AC025437.4 ENSG00000253978 FOXI1 BNIP1 ENSG00000253172 NSG2 MXD3 CANX MAPK9-DT MGAT1 ENSG00000280161 ZFP62 WRNIP1 TUBB2B ENSG00000288840 EEF1E1
LOC105374910 ENSG00000265818 GCNT2 ENSG00000234261 ENSG00000217078 RNF144B LINC02980 ENSG00000291338 ZSCAN26 ENSG00000276302 DDR1 GRM4 FKBP5 MAPK14 SRSF3 CDKN1A DINOL CMTR1 KCNK16 KIF6 TFEB UBR2 TBCC CNPY3 ENSG00000287825
GNMT TTBK1 TJAP1 SCIRT HSP90AB1 AARS2 LRRC1 LRRC1-DT ZNF451 ADGRB3 OGFRL1 EEF1A1 COL12A1 CDC50A TMEM30A-DT IRAK1BP1 ENSG00000230852 FUT9 PNISR ENSG00000228506 PRDM1 FOXO3 MICAL1 CDK19 GTF3C6
RWDD1 ENSG00000289304 KPNA5 PKIB TPD52L1 MTCL3 ENSG00000255330 L3MBTL3 MAP3K5 CITED2 PLAGL1 AL138916.1 LRP11 RAET1E-AS1 ULBP3 PPP1R14C AKAP12 ZBTB2 FBXO5 AL080276.2 LINC02901 SOD2 AL109933.5 KIF25 LOC116435278
COX19 CYP2W1 GPR146 LFNG LOC107986760 ENSG00000288792 FAM220A SMIM10L3 GLCCI1 ICA1 ENSG00000229970 ENSG00000244239 DGKB ITGB8 CDCA7L ENSG00000288962 CBX3 HNRNPA2B1 LINC02981 AC005013.1 PRR15 ENSG00000223813 ZNRF2 LOC100421336 DPY19L1
ENSG00000287249 ANLN MATCAP2 YKT6 OGDH IGFBP3 COBL MRPS17 CHCHD2 ZNF138 BUD23 DNAJC30 CLDN3 LAT2 ENSG00000289059 ZP3 CACNA2D1 AKAP9 CYP51A1 CYP51A1-AS1 PEX1 RBM48 PON1 ASNS CCZ1P1
ENSG00000284707 TMEM130 ZNF789 ZNF394 AC073842.1 GAL3ST4 CASTOR3P TSC22D4 ENSG00000225807 MOSPD3 TRIM56 FIS1 ENSG00000228393 DUS4L COG5 DUS4L-BCAP29 CBLL1 CBLL1-AS1 IMMP2L IFRD1 LOC128031837 ENSG00000288640 SAMTOR ENSG00000004866 MIR6132
POT1 ENSG00000224897 TSPAN33 CPA1 MKLN1 LINC-PINT CHCHD3 RNU6-92P BPGM CYREN AC083862.3 LUC7L2 AC083880.1 OR9A4 LOC155060 AC005586.2 REPIN1 KCNH2 CDK5 SLC4A2 FASTK TMUB1 AGAP3 PRKAG2 ENSG00000290095
ENSG00000239911 AC099552.3 AC099552.5 LOC105375594 CNPY1 UBE3C AC004863.1 AC007269.1 ENSG00000288985 DEFB1 FAM167A PCM1 NPM2 R3HCC1 BNIP3L SDAD1P1 PBK LOC100130612 SARAF AC044849.1 AC069120.1 ANK1 ENSG00000271938 ENSG00000289603 ENSG00000286878
CHCHD7 CHD7 TRAM1 LACTB2-AS1 EYA1 MSC-AS1 TRPA1 AC111149.2 MIR5681A MIR5681B AC009812.1 ENSG00000290914 CHMP4C DECR1 PIP4P2 CIBAR1-DT PDP1 MIR378D2HG CDH17 ESRP1 AC068189.1 LAPTM4B SNX31 NACA4P AZIN1
ENSG00000289653 ENSG00000253320 ENSG00000253477 SYBU EIF3H UTP23 ENSG00000253438 PVT1 ZFAT AC087045.2 TRAPPC9 PTK2 LINC00051 TSNARE1 ZNF696 ENSG00000272172 SACK1H PLEC AC109322.1 TSSK5P SLC52A2 CATSPERQ ENSG00000271698 AC084125.1 TMEM276-ZFTRAF1
COMMD5 RFX3 ENSG00000232104 ENSG00000288963 PLPP6 UHRF2 PTPRD PTPRD-AS1 ENSG00000288876 ENSG00000237137 TTC39B DENND4C ACER2 AL391834.3 IFT74 PLAA TZMP1 DNAJB5 ATOSB CA9 TPM2 SPAG8 FRMPD1 ENSG00000291061 ENSG00000180071
ENSG00000204860 ENSG00000289159 CEMIP2 GNA14 PSAT1 UBQLN1 UBQLN1-AS1 GADD45G ENSG00000285907 CENPP NOL8 ANKRD19P LOC101929748 ENSG00000288271 FAM120AOS MIRLET7A1HG ENSG00000158169 ZNF367 AL133477.2 TMOD1 TSTD2 NCBP1 CORO2A NR4A3 CT70
PALM2AKAP2 DNAJC25 DNAJC25-GNG10 LRRC37A5P UGCG RNF183 RGS3 WHRN TMEM268 TNFSF15 TNC PSMD5 GSN AL513122.2 LHX6 RBM18 MRRF MIR181A2HG GAPVD1 ANGPTL2 NIBAN2 STXBP1 MIR4672 GOLGA2 SWI5
URM1 CERCAM DYNC2I2 PTPA IER5L NTMT1 NCS1 SNORD62A POMT1 PRRT1B ADAMTSL2 DBH-AS1 ENSG00000279813 CR392000.2 LINC01451 LCN15 CCDC183 ENSG00000273066 ENSG00000272679 PHPT1 EDF1 NPDC1 LRRC26 MIR3621 BX255925.4
ENTPD8 PNPLA7 RAB9A CDKL5 CNKSR2 LOC124905258 PTCHD1 USP9X HDAC6 OTUD5 ENSG00000288908 IQSEC2 PHF8 FAAH2 AR STARD8 PHKA1 CHCHD2P1 RAB33A MTMR1 ZNF185 ENSG00000234200 PLXNB3 ARHGAP4 FLNA
AC245140.3 RPL10 MTCO3P12 MTATP8P1 MTATP6P1 TUBB8P11 AL645608.2 AL645608.4 SAMD11 NOC2L ISG15 AL645608.1 RNF223 MIR429 AL390719.2 TTLL10 TTLL10-AS1 AL162741.1 UBE2J2 ENSG00000230415 MIR6726 ACAP3 MIR6727 CPTP TAS1R3
CCNL2 MRPL20-AS1 ENSG00000225905 ANKRD65 LINC01770 ENSG00000290916 ATAD3A SSU72 MIB2 AL691432.2 NADK GNB1 AL589739.1 ENSG00000269896 MORN1 RER1 PLCH2 AL139246.4 PANK4 AL139246.5 HES5 TNFRSF14 ENSG00000289610 PRXL2B AC242022.2
AC242022.1 AL008733.1 ARHGEF16 GFOD3P AL139823.1 AL365255.1 HES3 HES2 TNFRSF25 NOL9 TAS1R1 ZBTB48 ENSG00000237436 ENSG00000225126 SLC45A1 RERE ENSG00000232912 LOC124900452 ENSG00000270282 ENSG00000238249 SLC2A7 SPSB1 RNA5SP40 LINC02606 SLC25A33
CTNNBIP1-AS1 LZIC NMNAT1 AL357140.2 TMEM274P UBE4B KIF1B PGD EXOSC10 ENSG00000230337 MTOR UBIAD1 FBXO6 MTHFR NPPA ENSG00000275915 RNU5E-4P PLOD1 MIIP TNFRSF8 TNFRSF1B MIR7846 MIR4632 DHRS3 ENSG00000288927
CFAP107 PRDM2 KAZN TMEM51 TMEM51-AS1 CASP9 ENSG00000237301 TMEM82 ENSG00000224321 SPEN-AS1 ZBTB17 CLCNKA CLCNKB AL451042.1 ARHGEF19 ENSG00000291077 CPLANE2 ENSG00000233929 FBXO42 NECAP2 NBPF1 CROCCP2 ENSG00000268869 ENSG00000286898 MFAP2
AL049569.1 ENSG00000288636 SDHB MIR3972 RCC2-AS1 ENSG00000236648 ALDH4A1 IFFO2 AL137127.1 UBR4 EMC1-AS1 AKR7A3 SLC66A1 AKR7A2 CAPZB ENSG00000158747 MICOS10 MICOS10-DT ENSG00000270136 OTUD3 PLA2G2F VWA5B1 CAMK2N1 MUL1 DDOST
EIF4G3 ENSG00000186543 RAP1GAP ENSG00000283234 CDC42 EPHA8 MIR6127 AL512444.1 TEX46 LUZP1 ID3 LOC107984928 LYPLA2 ENSG00000289835 GALE HMGCL FUCA1 SRSF10 GRHL3 AL445471.2 ENSG00000284657 RSRP1 AL031432.3 RHCE MACO1
LDLRAP1 AL031280.1 SELENON ENSG00000223624 STMN1 MIR3917 PDIK1L CNKSR1 ZPLD2P UBXN11 CD52 LIN28A DHDDS HMGN2 RPS6KA1 LOC124904769 ENSG00000289452 ARID1A ENSG00000290006 GPN2 NUDC KDF1 TRNP1 WDTC1 ENSG00000224311
TMEM222 CD164L2 LOC105376892 FAM76A AL020997.5 RPA2 SMPDL3B AL512288.1 ATP5IF1 ENSG00000290123 PHACTR4 TRNAU1AP SNHG12 SNORA44 SNORA16A TAF12 AL360012.1 RNU11 YTHDF2 ENSG00000289291 AL009181.1 Metazoa_SRP SRSF4 AL645944.2 ENSG00000229447
SERINC2 MIR4254 KHDRBS1 KPNA6 CCDC28B EIF3I ENSG00000290045 AL109945.1 BSDC1 ENSG00000254553 ZBTB8B SYNC AC114489.1 NHSL3 ENSG00000278966 ZNF362 AL513327.3 AL513327.1 MIR3605 RN7SKP16 PHC2 SMIM12 SFPQ ZMYM4-AS1 NCDN
KIAA0319L TFAP2E CLSPN AGO1 TEKT2 LOC100128093 MAP7D1 THRAP3 MNMIP1 MRPS15 AL596257.1 AC117945.1 LOC124904023 RNA5SP43 ZC3H12A LITATS1 MIR6732 MEAF6 CDCA8 MANEAL UTP11 AKIRIN1 MACF1 RNA5SP44 HPCAL4
BMP8B LOC101929536 MYCL COL9A2 SMAP2 ZFP69B ZFP69B-DT EXO5 ENSG00000238287 GTF2F2P2 NFYC MIR30E KCNQ4 CTPS1 GUCA2B GUCA2A P3H1 C1orf50 ENSG00000283580 ERMAP SVBP ENSG00000225099 TMEM125 C1orf210 TIE1
CDC20 CDC20-DT ELOVL1 MED8 SZT2 ST3GAL3 ENSG00000236200 ENSG00000233674 ATP6V0B ENSG00000285649 B4GALT2 LOC107984948 DMAP1 TMEM53 ARMH1 RPS8 AL592166.1 SNORD55 PLK3 ZSWIM5 MMACHC CCDC163 NASP ENSG00000289407 MAST2
PIK3R3 RAD54L ENSG00000291138 ATPAF1 CYP4X1 PDZK1IP1 CMPK1 FOXD2 AL691459.1 ENSG00000291246 SPATA6 BEND5 ENSG00000215887 MTND2P29 CDKN2C FAF1 ENSG00000290102 NRDC RNA5SP48 TXNDC12 BTF3L4 CC2D1B AL513218.2 SHISAL2A COA7
ENSG00000233664 ZYG11A SCP2 AL445183.1 CPT2 CZIB CZIB-DT MAGOH MAGOH-DT LRP8 ENSG00000225675 NDC1 YIPF1 TCEANC2 TMEM59 MIR4781 MRPL37 CYB5R5 USP24 LINC01755 PIGQP1 RPSAP20 PLPP3 RPL23AP85 FYB2
AL445193.2 OMA1 AL035411.3 TACSTD2 LOC101926907 ENSG00000290013 AL136985.2 ENSG00000237352 AL592431.1 AC093424.1 LINC01748 NFIA-AS2 PATJ ENSG00000271200 ENSG00000213703 DOCK7 DOCK7-DT ENSG00000237163 ALG6 ITGB3BP EFCAB7 PGM1 ENSG00000234784 ENSG00000234496 DNAJC6
ENSG00000290094 SGIP1 SERBP1 ENSG00000238139 DEPDC1 DEPDC1-AS1 LRRC7 ANKRD13C ANKRD13C-DT AL513285.1 AL513166.1 LRRIQ3 FPGT FPGT-TNNI3K AC105271.1 ERICH3 ACADM ENSG00000288543 PIGK ENSG00000289212 ZZZ3 ADGRL2 LINC01361 TTLL7 PRKACB
ENSG00000271576 SYDE2 BCL10 ENSG00000223653 DDAH1 CCN1 SH3GLB1 CLCA4-AS1 GTF2B ENSG00000289712 ENSG00000225446 LINC02609 RN7SL653P TGFBR3 BTBD8 TMED5 CCDC18 ENSG00000224093 GCLM ARHGAP29 SLC44A3 ALG14 ENSG00000230434 MIR137HG MIR137
MIR2682 PALMD RTCA ENSG00000224616 NTNG1 VAV3 SLC25A24 ENSG00000280186 EEIG2 STXBP3 ENSG00000228665 TMEM167B TMEM167B-DT ELAPOR1 CFAP276 SARS1 ATXN7L2 GNAI3 ENSG00000290117 AMPD2 GSTM3 ENSG00000282852 LAMTOR5 LAMTOR5-AS1 AL358215.1
CYMP KCNA2 CHIA CIMAP3 KRT18P57 WNT2B MOV10 ENSG00000224167 SLC16A1 ENSG00000226419 HIPK1 HIPK1-AS1 TRIM33 ENSG00000233730 NGF SLC22A15 AL136376.1 ENSG00000231072 NEFHP1 MIR942 ENSG00000228453 VTCN1 MAN1A2 ENSG00000226755 WDR3
GDAP2 WARS2 WARS2-AS1 SEC22B RNVU1-4 PDZK1 NUDT17 PIAS3 ANKRD35 LIX1L-AS1 RBM8A ENSG00000280778 AC243547.2 RNVU1-6 ENSG00000233396 AC239799.2 CHD1L LINC00624 LOC128071544 RNVU1-22 RN7SL480P ANP32E RNU2-17P MRPS21 RPRD2
TARS2 MCL1 LOC107985203 ENSA GOLPH3L ARNT ENSG00000259357 MINDY1 CDC42SE1 MLLT11 AL592424.1 SEMA6C LYSMD1 ENSG00000163156 VPS72 PSMD4 ZNF687 ZNF687-AS1 SELENBP1 POGZ CELF3 RIIAD1 ENSG00000236940 MRPL9 OAZ3
RORC S100A10 ENSG00000233792 LCE5A LCE3D LCE3A KPRP LCE1E ENSG00000289062 LINC01527 SPRR1A S100A6 S100A4 S100A16 INTS3 SLC27A3 ENSG00000231827 AL358472.4 CREB3L4 AL358472.3 RPS27 UBAP2L LTAP1 IL6R-AS1 PSMD8P1
AL162591.2 TDRD10 SHE ADAR PMVK AL451085.1 PBXIP1 FLAD1 ENSG00000289103 ZBTB7B ADAM15 SLC50A1 DPM3 TRIM46 KRTCAP2 MUC1 THBS3 MTX1 HCN3 FDPS GON4L SYT11 KHDC4 TSACC CCT3

Transcription factor: ASCL1 (achaete-scute family bHLH transcription factor 1)
